Gene set: GOBP_POSITIVE_REGULATION_OF_COMPLEMENT_ACTIVATION
Species: Homo sapiens
Database: MSigDB 2026.2.Hs, GO biological process
Description: positive regulation of complement activation
Exact source: GO:0045917

Members (11):
C3 CFHR1 CFHR2 CFHR5 CFP CR1 IL1B MIR520B MIR520E PHB1 TREM2
